Gene-disease associations from all sources, text mining included, DisGeNET
Organism: Homo sapiens

Tetraamelia multiple malformations: WNT3, RSPO2
Tetralogy of Fallot with pulmonary atresia: APOE
Tetraphocomelia: ESCO2
Tetraplegia/tetraparesis: TUBB4A, SELENOI
Tetrasomy 5p: RBMX
Tetrasomy X: SRY, SULT2A1
Thalamic Neoplasm: FGFR1, IDH1
Thalamic edema: NDE1
Thalamic infarction: IL17A
Thanatophoric dysplasia, type 1: FGFR3
Thenar muscle weakness: GARS1, BSCL2, REEP1
Thermal Sensation Disorders: CSF3, TTPA
Thiamine responsive megaloblastic anemia syndrome: SLC19A2, INS, TKT
Thiamine-responsive megaloblastic anemia: SLC19A2, WFS1, ALMS1, CISD2
Thick anterior alveolar ridges: CD96
Thick cerebral cortex: ATP6V1A, ATP6V1E1, RELN, ATP6V0A2
Thick corpus callosum: PIK3R2, HUWE1, SZT2, VPS13B
Thick ear helices: SIN3A
Thick nasal septum: RPS6KA3
Thick skull base: FLNA, PTH1R
Thickened Achilles tendon: HGD, HRAS
Thickened superior cerebellar peduncle: NPHP1, TMEM216, CEP290, TMEM67
Thickening of the lateral border of the scapula: LMX1B
Thiel-behnke: CDB2, TGFBI
Thigh hypertrophy: POMT1, FKRP
Thimble-shaped middle phalanges of hand: FGFR3
Thin anteverted nares: GJA1
Thin calvarium: PDGFRB
Thin clavicle: COL11A1, LMNA, TBCE, ZMPSTE24
Thin ear helix: RTTN
Thin fingernail: MECP2, MBTPS2
Thin glomerular basement membrane: ARHGDIA, COL4A3, COL4A4
Thin glomerular basement membrane disease: COL4A3, COL4A4, COL4A5
Thin long bone diaphyses: TBCE, POLR3A, FAM111A
Thin lower lip vermilion: PIGN
Thin metacarpal cortices: MMP2, SPARC
Thin metatarsal cortices: MMP2
Thin proximal phalanges with broad epiphyses of the hand: IHH
Thin toenail: MSX1
Thinness: AGRP
